Phenotype: genital tubercle hypoplasia
Species: Mus musculus
Database: Mouse Genome Informatics, Mammalian Phenotype annotations of single-gene genotypes
Description: decrease in the number of normal cells in normal arrangement in the genital tubercle, typically resulting in decreased size
Identifier: MP:0011772
Synonyms: hypoplastic genital tubercle; phallic tubercle hypoplasia
Parent terms: is a abnormal genital tubercle morphology

Genes whose perturbation gives this phenotype (4):
- Sp8 (trans-acting transcription factor 8): Sp8<tm1Smb>/Sp8<tm1Smb> PMID:23358455
- Wnt5a (WNT family member 5A): Wnt5a<tm1Amc>/Wnt5a<tm1Amc> PMID:19577771
- Ror2 (receptor tyrosine kinase-like orphan receptor 2): Ror2<tm1Ymi>/Ror2<tm1Ymi> PMID:14745966
- Cyp26a1 (cytochrome P450, family 26, subfamily a, polypeptide 1): Cyp26a1<tm1.1Ptk>/Cyp26a1<tm1.1Ptk> PMID:11157778
